# sacral ganglion TH neuron, peripheral nervous system

Organism: Homo sapiens
Source: Human Reference Atlas ASCT+B tables
Organ: peripheral nervous system
References: Takenaka (2005) http://dx.doi.org/10.1016/j.eururo.2005.02.010; http://dx.doi.org/10.1016/j.eururo.2005.02.010

Protein markers (1):
TH

Located in: Sacral ganglion
